Organism: Homo sapiens
Source: Enrichr library lncHUB lncRNA Co-Expression
Set type: genes whose expression correlates most with the named gene across public RNA-seq samples
Resource: https://amp.pharm.mssm.edu/lnchub/

Genes (100):
- ABHD11 (abhydrolase domain containing 11)
- ABHD16B (abhydrolase domain containing 16B)
- ACSS1 (acyl-CoA synthetase short chain family member 1)
- ADCY6 (adenylate cyclase 6)
- AJM1 (apical junction component 1 homolog)
- ANO9 (anoctamin 9)
- APEH (acylaminoacyl-peptide hydrolase)
- ARRDC1 (arrestin domain containing 1)
- ASB16 (ankyrin repeat and SOCS box containing 16)
- AUH (AU RNA binding methylglutaconyl-CoA hydratase)
- BBS1 (Bardet-Biedl syndrome 1)
- C17orf113 (chromosome 17 open reading frame 113)
- C1orf210 (chromosome 1 open reading frame 210)
- C2orf15 (chromosome 2 open reading frame 15)
- CACNA1D (calcium voltage-gated channel subunit alpha1 D)
- CAPN10 (calpain 10)
- CCDC183 (coiled-coil domain containing 183)
- CHDH (choline dehydrogenase)
- CLDN3 (claudin 3)
- CMTM4 (CKLF like MARVEL transmembrane domain containing 4)
- CNPPD1 (cyclin Pas1/PHO80 domain containing 1)
- COG7 (component of oligomeric golgi complex 7)
- D2HGDH (D-2-hydroxyglutarate dehydrogenase)
- DUSP28 (dual specificity phosphatase 28)
- ENGASE (endo-beta-N-acetylglucosaminidase)
- ENTPD6 (ectonucleoside triphosphate diphosphohydrolase 6)
- EXD3 (exonuclease 3'-5' domain containing 3)
- FAAH (fatty acid amide hydrolase)
- FBXL8 (F-box and leucine rich repeat protein 8)
- FCSK (fucose kinase)
- FHIP1B (FHF complex subunit HOOK interacting protein 1B)
- GBA2 (glucosylceramidase beta 2)
- GHDC (GH3 domain containing)
- GLB1L2 (galactosidase beta 1 like 2)
- GLYR1 (glyoxylate reductase 1 homolog)
- HEMK1 (HemK methyltransferase 1, mitochondrial release factors N(5)-glutamine)
- ICA1 (islet cell autoantigen 1)
- ILDR1 (immunoglobulin like domain containing receptor 1)
- IVD (isovaleryl-CoA dehydrogenase)
- KRTAP5-1 (keratin associated protein 5-1)
- LENG8 (leukocyte receptor cluster member 8)
- LETMD1 (LETM1 domain containing 1)
- LRSAM1 (leucine rich repeat and sterile alpha motif containing 1)
- ME3 (malic enzyme 3)
- MORN1 (MORN repeat containing 1)
- MROH1 (maestro heat like repeat family member 1)
- MYO15B (myosin XVB)
- MZF1 (myeloid zinc finger 1)
- NECAB3 (N-terminal EF-hand calcium binding protein 3)
- NHERF4 (NHERF family PDZ scaffold protein 4)
- NSUN7 (NOP2/Sun RNA methyltransferase family member 7)
- P4HTM (prolyl 4-hydroxylase, transmembrane)
- PCBD1 (pterin-4 alpha-carbinolamine dehydratase 1)
- PDPK1 (3-phosphoinositide dependent protein kinase 1)
- PGPEP1 (pyroglutamyl-peptidase I)
- PHOSPHO2 (phosphatase, orphan 2)
- PIGQ (phosphatidylinositol glycan anchor biosynthesis class Q)
- PIGZ (phosphatidylinositol glycan anchor biosynthesis class Z (Gwada blood group))
- PLA2G12A (phospholipase A2 group XIIA)
- PNPLA7 (patatin like domain 7, lysophospholipase)
- POLL (DNA polymerase lambda)
- POLR3E (RNA polymerase III subunit E)
- PPP1R16A (protein phosphatase 1 regulatory subunit 16A)
- PPP1R26 (protein phosphatase 1 regulatory subunit 26)
- PPP1R3E (protein phosphatase 1 regulatory subunit 3E)
- PTPN3 (protein tyrosine phosphatase non-receptor type 3)
- RAB11FIP3 (RAB11 family interacting protein 3)
- RAB19 (RAB19, member RAS oncogene family)
- RABL6 (RAB, member RAS oncogene family like 6)
- RBM47 (RNA binding motif protein 47)
- REPIN1 (replication initiator 1)
- RNF123 (ring finger protein 123)
- RUSF1 (RUS family member 1)
- SAMD10 (sterile alpha motif domain containing 10)
- SCMH1 (Scm polycomb group protein homolog 1)
- SECISBP2 (SECIS binding protein 2)
- SH3GLB2 (SH3 domain containing GRB2 like, endophilin B2)
- SIAE (sialic acid acetylesterase)
- SLC29A2 (solute carrier family 29 member 2)
- SLC2A11 (solute carrier family 2 member 11)
- SLC33A2 (solute carrier family 33 member 2)
- SLC5A2 (solute carrier family 5 member 2)
- SPIRE2 (spire type actin nucleation factor 2)
- STPG3 (sperm-tail PG-rich repeat containing 3)
- TCTA (T cell leukemia translocation altered)
- TIGD6 (tigger transposable element derived 6)
- TMC4 (transmembrane channel like 4)
- TMCO4 (transmembrane and coiled-coil domains 4)
- TMED4 (transmembrane p24 trafficking protein 4)
- TMEM141 (transmembrane protein 141)
- TMEM80 (transmembrane protein 80)
- TPRN (taperin)
- TSEN2 (tRNA splicing endonuclease subunit 2)
- TTC12 (tetratricopeptide repeat domain 12)
- TTC34 (tetratricopeptide repeat domain 34)
- WDR90 (WD repeat domain 90)
- WWC1 (WW and C2 domain containing 1)
- ZNF76 (zinc finger protein 76)
- ZNF763 (zinc finger protein 763)
- ZNF816-ZNF321P (ZNF816-ZNF321P readthrough)

Set: CCDC183-AS1
